Organism: Homo sapiens
Source: miEAA, GO Annotations indirect mature

microRNAs (238):
hsa-miR-548ao-5p hsa-miR-1306-5p hsa-miR-204-5p hsa-miR-3916 hsa-miR-4675 hsa-miR-324-5p hsa-miR-1304-3p hsa-miR-328-3p hsa-miR-6847-3p hsa-miR-552-5p hsa-miR-627-3p hsa-miR-4691-3p hsa-miR-802 hsa-miR-660-3p hsa-miR-3163 hsa-miR-186-5p hsa-miR-1236-3p hsa-miR-3691-3p hsa-miR-3652 hsa-miR-5585-5p hsa-miR-517c-3p hsa-miR-663a hsa-miR-4526 hsa-miR-373-5p hsa-miR-8070
hsa-miR-4666a-3p hsa-miR-129-5p hsa-miR-4476 hsa-miR-548g-5p hsa-miR-340-5p hsa-miR-33a-5p hsa-miR-6499-3p hsa-miR-4716-5p hsa-miR-3183 hsa-miR-3685 hsa-miR-3672 hsa-miR-5001-3p hsa-miR-3135b hsa-miR-423-5p hsa-miR-508-5p hsa-miR-6818-5p hsa-miR-4701-5p hsa-miR-197-3p hsa-miR-30e-5p hsa-miR-5193 hsa-miR-548ax hsa-miR-1182 hsa-miR-548ay-3p hsa-miR-4766-5p hsa-miR-1268a
hsa-miR-1908-3p hsa-miR-671-5p hsa-miR-5195-5p hsa-miR-6821-5p hsa-miR-4524a-3p hsa-miR-1914-5p hsa-miR-1244 hsa-miR-17-3p hsa-miR-4740-3p hsa-miR-4768-3p hsa-miR-371a-5p hsa-miR-155-5p hsa-miR-6812-3p hsa-miR-183-5p hsa-miR-877-3p hsa-miR-6128 hsa-miR-1224-3p hsa-miR-548ap-3p hsa-miR-149-5p hsa-miR-4533 hsa-miR-1178-3p hsa-miR-1292-3p hsa-miR-8055 hsa-miR-342-3p hsa-miR-548aj-5p
hsa-miR-6848-3p hsa-miR-4513 hsa-miR-6738-3p hsa-miR-6730-3p hsa-miR-4742-3p hsa-miR-6079 hsa-miR-4743-3p hsa-miR-4652-3p hsa-miR-4538 hsa-miR-517a-3p hsa-miR-33b-5p hsa-miR-193b-5p hsa-miR-548as-3p hsa-miR-4781-3p hsa-miR-4676-5p hsa-miR-185-5p hsa-miR-4317 hsa-miR-1268b hsa-miR-7111-3p hsa-miR-4430 hsa-miR-4439 hsa-miR-18a-3p hsa-miR-4524b-3p hsa-miR-4723-3p hsa-miR-1908-5p
hsa-miR-766-3p hsa-miR-542-3p hsa-miR-3660 hsa-miR-6779-3p hsa-miR-575 hsa-miR-544a hsa-miR-6890-3p hsa-miR-4706 hsa-miR-30a-5p hsa-miR-6774-5p hsa-miR-548f-5p hsa-miR-6769b-3p hsa-miR-320a-3p hsa-miR-130b-5p hsa-miR-548aw hsa-miR-4267 hsa-miR-24-3p hsa-miR-495-5p hsa-miR-4453 hsa-miR-4665-3p hsa-miR-4454 hsa-miR-34a-5p hsa-miR-548s hsa-miR-4793-3p hsa-miR-635
hsa-miR-375-3p hsa-miR-122-5p hsa-miR-148b-3p hsa-miR-4776-3p hsa-miR-6876-5p hsa-miR-19a-3p hsa-miR-4497 hsa-miR-630 hsa-miR-140-3p hsa-miR-205-5p hsa-miR-4536-3p hsa-miR-378a-5p hsa-miR-548at-3p hsa-miR-382-5p hsa-miR-105-5p hsa-miR-6855-3p hsa-miR-616-5p hsa-miR-548aa hsa-miR-583 hsa-miR-18a-5p hsa-miR-6790-3p hsa-miR-1-3p hsa-miR-4727-5p hsa-miR-4679 hsa-miR-6864-3p
hsa-miR-6501-5p hsa-miR-615-3p hsa-miR-6131 hsa-miR-3136-5p hsa-miR-2467-5p hsa-miR-137-3p hsa-miR-4307 hsa-miR-6719-3p hsa-miR-6787-5p hsa-miR-4284 hsa-miR-7703 hsa-miR-504-3p hsa-miR-875-3p hsa-miR-222-3p hsa-miR-10a-5p hsa-miR-4753-3p hsa-miR-3914 hsa-miR-548x-5p hsa-miR-6817-5p hsa-miR-943 hsa-miR-3622b-5p hsa-miR-6843-3p hsa-miR-19b-3p hsa-miR-548t-3p hsa-miR-4294
hsa-miR-3677-5p hsa-miR-4252 hsa-miR-1228-3p hsa-miR-3187-3p hsa-miR-4282 hsa-miR-31-5p hsa-miR-367-5p hsa-miR-371b-5p hsa-miR-17-5p hsa-miR-744-3p hsa-miR-10a-3p hsa-miR-4537 hsa-miR-3065-5p hsa-miR-1257 hsa-miR-30d-5p hsa-miR-711 hsa-miR-4755-3p hsa-miR-4769-3p hsa-miR-184 hsa-miR-4423-5p hsa-miR-372-5p hsa-miR-483-3p hsa-miR-3663-5p hsa-miR-25-3p hsa-miR-6821-3p
hsa-miR-6720-5p hsa-miR-7853-5p hsa-miR-4435 hsa-miR-6859-5p hsa-miR-449b-3p hsa-miR-3613-3p hsa-miR-4659b-5p hsa-miR-4659a-5p hsa-miR-26b-5p hsa-miR-3125 hsa-miR-448 hsa-miR-6857-3p hsa-miR-1468-3p hsa-miR-1256 hsa-miR-30b-5p hsa-miR-4749-5p hsa-miR-588 hsa-miR-143-5p hsa-miR-338-5p hsa-miR-653-3p hsa-miR-1299 hsa-miR-6727-3p hsa-miR-517b-3p hsa-miR-5590-5p hsa-miR-92a-3p
hsa-miR-196a-3p hsa-miR-30c-5p hsa-miR-221-3p hsa-miR-4668-5p hsa-miR-155-3p hsa-miR-3686 hsa-miR-5698 hsa-miR-6828-5p hsa-miR-153-3p hsa-miR-4729 hsa-miR-1180-3p hsa-miR-320b hsa-miR-1267

microRNA set: cortical cytoskeleton (GO:0030863)
